Prostate Cancer, Somatic
Homo sapiens, Rat Genome Database disease ontology annotations

Tumors or cancer of the prostate caused by somatic mutations.

Identifier: DOID:9000466
Parent terms: is a prostate cancer
Evidence codes: IAGP association of genotype and phenotype

Genes annotated directly (5):
- MAD1L1 (mitotic arrest deficient 1 like 1): IAGP from ClinVar PMID:25741868
- AR (androgen receptor): IAGP from ClinVar; IAGP from ClinVar PMID:11888926; IAGP from ClinVar PMID:28492532
- KLF6 (KLF transcription factor 6): IAGP from ClinVar
- PTEN (phosphatase and tensin homolog): IAGP from ClinVar; IAGP from ClinVar PMID:10468583
- CHEK2 (checkpoint kinase 2): IAGP from ClinVar PMID:12533788
